eye inflammation
Mus musculus, Mouse Genome Informatics, Mammalian Phenotype annotations of single-gene genotypes

local accumulation of fluid, plasma proteins, and leukocytes in the eye

Identifier: MP:0001851
Parent terms: is a increased inflammatory response; is a abnormal eye physiology
Child terms with annotated genes: increased incidence of corneal inflammation (20); conjunctivitis (27); endophthalmitis (3); blepharitis (21); uveitis (3); keratoconjunctivitis (6); corneal limbitis (2); hypopyon (1)

Genes whose perturbation gives this phenotype (24):
- Aire (autoimmune regulator): Aire<tm1Mand>/Aire<tm1Mand> PMID:18414681
- Atf2 (activating transcription factor 2): Atf2<tm1Glm>/Atf2<tm1Glm> PMID:8538792
- Awat2 (acyl-CoA wax alcohol acyltransferase 2): Awat2<tm1.2Golc>/Awat2<tm1.2Golc> PMID:32851726; Awat2<tm1.2Golc>/Y PMID:32851726
- Cap2 (cyclase associated actin cytoskeleton regulatory protein 2): Cap2<tm1a(EUCOMM)Wtsi>/Cap2<tm1a(EUCOMM)Wtsi> PMID:26616005
- Eda (ectodysplasin-A): Eda<Ta-6J>/Y PMID:15972955
- Fasl (Fas ligand): Fasl<gld>/Fasl<gld> PMID:15980239
- Fign (fidgetin): Fign<fi>/Fign<fi>
- Hr (Hr, lysine demethylase and nuclear receptor corepressor): Hr<rh>/Hr<rh> PMID:2458328
- Kcna1 (potassium voltage-gated channel, shaker-related subfamily, member 1): Kcna1<mceph>/Kcna1<mceph> PMID:17250763; Kcna1<tm1Tem>/Kcna1<tm1Tem> PMID:17250763
- lgr (London grey): lgr/lgr
- Nfkbiz (nuclear factor of kappa light polypeptide gene enhancer in B cells inhibitor, zeta): Nfkbiz<tm1Aki>/Nfkbiz<tm1Aki> PMID:15671285; Nfkbiz<tm1Aki>/Nfkbiz<tm1Aki> PMID:18441309
- Nipbl (NIPBL cohesin loading factor): Nipbl<Gt(RRS564)Byg>/Nipbl<+> PMID:19763162
- Ostm1 (osteopetrosis associated transmembrane protein 1): Ostm1<gl>/Ostm1<gl>
- Plg (plasminogen): Plg<tm1Jld>/Plg<tm1Jld> PMID:9473227
- Prph2 (peripherin 2): Prph2<em1Sal>/Prph2<+> PMID:37914688; Prph2<em1Sal>/Prph2<em1Sal> PMID:37914688
- Pxdn (peroxidasin): Pxdn<mhdakta048>/Pxdn<mhdakta048> PMID:24895407
- Sele (selectin, endothelial cell): Sele<tm1Alb>/Sele<tm1Alb> PMID:9329976
- Selp (selectin, platelet): Selp<tm1Bay>/Selp<tm1Bay> PMID:9329976
- Sh3pxd2b (SH3 and PX domains 2B): Sh3pxd2b<nee>/Sh3pxd2b<nee> PMID:21282566
- Sparc (secreted acidic cysteine rich glycoprotein): Sparc<tm1Hwe>/Sparc<tm1Hwe> PMID:9856777
- Sptbn4 (spectrin beta, non-erythrocytic 4): Sptbn4<qv>/Sptbn4<qv>
- Tgfb1 (transforming growth factor, beta 1): Tgfb1<tm1Doe>/Tgfb1<tm1Doe> PMID:1436033
- Ube3b (ubiquitin protein ligase E3B): Ube3b<Gt(RRJ142)Byg>/Ube3b<Gt(RRJ142)Byg> PMID:23200864
- Vps13b (vacuolar protein sorting 13B): Vps13b<tm1.2Ics>/Vps13b<tm1.2Ics> PMID:32915983

Further genes annotated to more specific terms (56):
- exf (exfoliative)
- Syne1 (spectrin repeat containing, nuclear envelope 1)
- Traf3ip2 (TRAF3 interacting protein 2)
- Tgfa (transforming growth factor alpha)
- Itgb2 (integrin beta 2)
- Defb3 (defensin beta 3)
- Slc33a1 (solute carrier family 33 (acetyl-CoA transporter), member 1)
- Rad23b (RAD23 homolog B, nucleotide excision repair protein)
- Psip1 (PC4 and SFRS1 interacting protein 1)
- Sod1 (superoxide dismutase 1, soluble)
- Lmna (lamin A)
- Camp (cathelicidin antimicrobial peptide)
- Dsg3 (desmoglein 3)
- sgl (scraggly)
- Sh3bp2 (SH3-domain binding protein 2)
- Adam17 (a disintegrin and metallopeptidase domain 17)
- Kmt2e (lysine (K)-specific methyltransferase 2E)
- Cd36 (CD36 molecule)
- Idc (iris dysplasia with cataract)
- Scd2 (stearoyl-Coenzyme A desaturase 2)
- Chd7 (chromodomain helicase DNA binding protein 7)
- Orai1 (ORAI calcium release-activated calcium modulator 1)
- Trp73 (transformation related protein 73)
- Fas (Fas cell surface death receptor)
- Ace2 (angiotensin converting enzyme 2)
- Sftpc (surfactant associated protein C)
- Prmt3 (protein arginine N-methyltransferase 3)
- Zfp36 (zinc finger protein 36)
- Ctnnb1 (catenin beta 1)
- Tdrd7 (tudor domain containing 7)
- Tom1l2 (target of myb1-like 2 (chicken))
- Crsl
- Tmem79 (transmembrane protein 79)
- Foxn1 (forkhead box N1)
- Socs1 (suppressor of cytokine signaling 1)
- Dst (dystonin)
- Nrtn (neurturin)
- Inhbb (inhibin beta-B)
- Spns2 (SPNS lysolipid transporter 2, sphingosine-1-phosphate)
- Myh9 (myosin, heavy polypeptide 9, non-muscle)
- Foxp3 (forkhead box P3)
- Elp1 (elongator complex protein 1)
- Ash1l (ASH1 like histone lysine methyltransferase)
- Cebpe (CCAAT/enhancer binding protein epsilon)
- Bmal1 (basic helix-loop-helix ARNT like 1)
- Bld (blind)
- Tcra-J (T cell receptor alpha, joining region)
- Fes (Fes proto-oncogene, tyrosine kinase)
- Limk2 (LIM domain kinase 2)
- Il6st (interleukin 6 signal transducer)
- Lgr4 (leucine-rich repeat-containing G protein-coupled receptor 4)
- Gy (gyro deletion region)
- Rock1 (Rho-associated coiled-coil containing protein kinase 1)
- Cstb (cystatin B)
- Ppia (peptidylprolyl isomerase A)
- Snai2 (snail family zinc finger 2)
